Set: PMC2742312-1479-7364-3-3-221-S3.PDF-393-E2F1 E2F1
Species: Homo sapiens
Database: Enrichr library Rummagene transcription factors
Study: PMC2742312
Set type: gene sets mined from supplementary tables of open-access papers
Resource: https://rummagene.com/

Genes (28):
DLGAP4, EDEM2, CHMP4B, SPAG4, EIF2S2, CHMP4BP1, TP53INP2, DYNLRB1, RAB5IF, AAR2, ASIP, MAP1LC3A, RBL1, NFS1, GSS, SAMHD1, SCAND1, TGIF2, SLA2, RALY, DSN1, PHF20, ROMO1, ZNF341, ACSS2,
NCOA6, TRPC4AP, NDRG3
